PMC7772531-mmc1.xlsx-DOWN LGG - UP GBM-Unnamed 4
Homo sapiens, Enrichr library Rummagene signatures

Study: PMC7772531
Set type: gene sets mined from supplementary tables of open-access papers
Resource: https://rummagene.com/

Labelled up (28):
ANGPT1, CACNA1G, CACNA2D1, CSF1, CSF1R, DUSP6, EFNA5, EGF, ERBB4, EREG, FGF5, FGF7, FGFR3, FLNC, FLT3LG, FOS, HGF, IL1B, IRAK4, JUN, MAPK10, PDGFA, PDGFRA, PDGFRB, PLA2G4A,
RPS6KA2, RPS6KA6, VEGFA
